intermediate filament cytoskeleton organization
Homo sapiens, Harmonizome dataset GO Biological Process Annotations 2015

A process that is carried out at the cellular level which results in the assembly, arrangement of constituent parts, or disassembly of cytoskeletal structures comprising intermediate filaments and their associated proteins. (Gene Ontology, GO_0045104)

Link: http://amigo.geneontology.org/amigo/term/GO:0045104
Set type: biological process

Genes (38):
- INA (internexin neuronal intermediate filament protein alpha)
- SHH (sonic hedgehog signaling molecule)
- KRT14 (keratin 14)
- SOD1 (superoxide dismutase 1)
- KRT71 (keratin 71)
- NEFM (neurofilament medium chain)
- MTM1 (myotubularin 1)
- KRT3 (keratin 3)
- AGFG1 (ArfGAP with FG repeats 1)
- NEFH (neurofilament heavy chain)
- KRT20 (keratin 20)
- PRPH (peripherin)
- PKP2 (plakophilin 2)
- KRT6C (keratin 6C)
- NDEL1 (nudE neurodevelopment protein 1 like 1)
- RAF1 (Raf-1 proto-oncogene, serine/threonine kinase)
- KRT25 (keratin 25)
- ARHGEF28 (Rho guanine nucleotide exchange factor 28)
- GFAP (glial fibrillary acidic protein)
- TOR1A (torsin family 1 member A)
- KRT74 (keratin 74)
- ATP8A2 (ATPase phospholipid transporting 8A2)
- DSP (desmoplakin)
- VIM (vimentin)
- BFSP2 (beaded filament structural protein 2)
- ERBIN (erbb2 interacting protein)
- PKP1 (plakophilin 1)
- NEFL (neurofilament light chain)
- DST (dystonin)
- ATXN3 (ataxin 3)
- KRT9 (keratin 9)
- DNAJB6 (DnaJ heat shock protein family (Hsp40) member B6)
- KRT17 (keratin 17)
- CLN8 (CLN8 transmembrane ER and ERGIC protein)
- KRT16 (keratin 16)
- SYNM (synemin)
- VPS54 (VPS54 subunit of GARP complex)
- KRT18 (keratin 18)
